# venous blood vessel development

Organism: Homo sapiens
Source: miEAA, miRPathDB GO Biological process mature

microRNAs (7):
- hsa-miR-101-3p
- hsa-miR-126-3p
- hsa-miR-200b-3p
- hsa-miR-200c-3p
- hsa-miR-296-5p
- hsa-miR-646
- hsa-miR-670-5p
